Absent foveal reflex
Homo sapiens, DisGeNET, all sources

UMLS: C0423420
Class: Finding

Score 0.1 to 0.3 (6):
RDH5, PRPH2, RHO, RLBP1, ATF6, HPS6
